# GO0000796 condensin complex

Organism: Homo sapiens
Source: miEAA, miRWalk GO mature

microRNAs (22):
hsa-miR-92a-3p, hsa-miR-21-5p, hsa-miR-192-5p, hsa-miR-92b-3p, hsa-miR-222-3p, hsa-miR-26b-5p, hsa-miR-1303, hsa-miR-16-5p, hsa-miR-93-3p, hsa-miR-215-5p, hsa-miR-615-3p, hsa-miR-421, hsa-miR-34a-5p, hsa-miR-193b-3p, hsa-miR-484, hsa-miR-186-5p, hsa-miR-125b-5p, hsa-miR-155-5p, hsa-let-7b-5p, hsa-miR-331-3p, hsa-miR-3620-3p, hsa-miR-1-3p
